Organism: Xenopus tropicalis
Source: Alliance of Genome Resources disease annotations
Evidence codes: IEA electronic annotation

Associated genes (1):
- ndufs4 (NADH:ubiquinone oxidoreductase subunit S4): implicated via orthology, IEA based on NDUFS4 (Hsa)

Disease: nuclear type mitochondrial complex I deficiency 1
A nuclear type mitochondrial complex I deficiency that has material basis in homozygous or compound heterozygous mutation in the NDUFS4 gene on chromosome 5q11.2.
Identifier: DOID:0112074
Synonyms: MC1DN1
Parent terms: is a autosomal recessive disease; is a nuclear type mitochondrial complex I deficiency
